Organism: Homo sapiens
Source: miEAA, NPInter mature

microRNAs (1):
- hsa-miR-106a-3p

microRNA set: RP11-287A8.6
